cAMP biosynthetic process
Canis lupus familiaris, Gene Ontology annotations

The chemical reactions and pathways resulting in the formation of the nucleotide cAMP (cyclic AMP, adenosine 3',5'-cyclophosphate).

Identifier: GO:0006171
Synonyms: 3',5' cAMP biosynthesis; 3',5' cAMP biosynthetic process; 3',5'-cAMP biosynthesis; 3',5'-cAMP biosynthetic process; adenosine 3',5'-cyclophosphate biosynthesis; adenosine 3',5'-cyclophosphate biosynthetic process
Parent terms: is a purine ribonucleotide biosynthetic process; is a cyclic nucleotide biosynthetic process; is a cAMP metabolic process
Aspect: biological process
Evidence codes: IBA biological aspect of ancestor; IDA direct assay; IEA electronic annotation; ISS sequence or structural similarity

Genes annotated directly (4):
- ADCY10 (adenylate cyclase 10): involved in, IEA
- ADCY5 (adenylate cyclase 5): involved in, IDA PMID:8119955; IDA PMID:9748257; IEA; IBA; 1 more
- ADCY6 (adenylate cyclase 6): involved in, IDA PMID:8119955; IEA; IBA; ISS
- ADCY9 (adenylate cyclase 9): involved in, IBA; IEA

Genes annotated directly: involved in, IEA; IBA (6):
- ADCY1 (adenylate cyclase 1)
- ADCY2 (adenylate cyclase 2)
- ADCY3 (adenylate cyclase 3)
- ADCY4 (adenylate cyclase 4)
- ADCY7 (adenylate cyclase 7)
- ADCY8 (adenylate cyclase 8)
